sorafenib
Homo sapiens, Harmonizome dataset CTD Gene-Chemical Interactions

Link: http://ctdbase.org/detail.go?type=chem&acc=C471405
Set type: chemical
Association: gene-chemical associations by manual literature curation
Measurement: association by literature curation

Genes (108):
- KDR (kinase insert domain receptor)
- KIT (KIT proto-oncogene, receptor tyrosine kinase)
- MAPK14 (mitogen-activated protein kinase 14)
- GADD45B (growth arrest and DNA damage inducible beta)
- MCL1 (MCL1 apoptosis regulator, BCL2 family member)
- TSC2 (TSC complex subunit 2)
- MYC (MYC proto-oncogene, bHLH transcription factor)
- GSK3B (glycogen synthase kinase 3 beta)
- CDK4 (cyclin dependent kinase 4)
- CFLAR (CASP8 and FADD like apoptosis regulator)
- BIRC3 (baculoviral IAP repeat containing 3)
- BAX (BCL2 associated X, apoptosis regulator)
- BCL2L11 (BCL2 like 11)
- MSN (moesin)
- MAP2K1 (mitogen-activated protein kinase kinase 1)
- STAT3 (signal transducer and activator of transcription 3)
- CCNA2 (cyclin A2)
- CCND3 (cyclin D3)
- CCND1 (cyclin D1)
- PDGFRB (platelet derived growth factor receptor beta)
- CDH1 (cadherin 1)
- FADD (Fas associated via death domain)
- DDIT4 (DNA damage inducible transcript 4)
- PPP1R15A (protein phosphatase 1 regulatory subunit 15A)
- CTNNB1 (catenin beta 1)
- TNFSF10 (TNF superfamily member 10)
- NFKBIA (NFKB inhibitor alpha)
- LCK (LCK proto-oncogene, Src family tyrosine kinase)
- ABCB11 (ATP binding cassette subfamily B member 11)
- DOK1 (docking protein 1)
- ATF4 (activating transcription factor 4)
- SNAI2 (snail family transcriptional repressor 2)
- CDK1 (cyclin dependent kinase 1)
- EIF2A (eukaryotic translation initiation factor 2A)
- CYLD (CYLD lysine 63 deubiquitinase)
- CDKN2B (cyclin dependent kinase inhibitor 2B)
- RET (ret proto-oncogene)
- SRC (SRC proto-oncogene, non-receptor tyrosine kinase)
- BCL2 (BCL2 apoptosis regulator)
- COL1A1 (collagen type I alpha 1 chain)
- MAPK9 (mitogen-activated protein kinase 9)
- CRKL (CRK like proto-oncogene, adaptor protein)
- CDK6 (cyclin dependent kinase 6)
- FAS (Fas cell surface death receptor)
- MKNK1 (MAPK interacting serine/threonine kinase 1)
- SMAD3 (SMAD family member 3)
- SNAI1 (snail family transcriptional repressor 1)
- BID (BH3 interacting domain death agonist)
- MTOR (mechanistic target of rapamycin kinase)
- TGFB1 (transforming growth factor beta 1)
- ROCK1 (Rho associated coiled-coil containing protein kinase 1)
- JUN (Jun proto-oncogene, AP-1 transcription factor subunit)
- MAPK3 (mitogen-activated protein kinase 3)
- BAK1 (BCL2 antagonist/killer 1)
- CDKN1B (cyclin dependent kinase inhibitor 1B)
- TNFRSF10B (TNF receptor superfamily member 10b)
- EIF4EBP1 (eukaryotic translation initiation factor 4E binding protein 1)
- CCNB1 (cyclin B1)
- MAPK1 (mitogen-activated protein kinase 1)
- AKT1 (AKT serine/threonine kinase 1)
- FN1 (fibronectin 1)
- PARP1 (poly(ADP-ribose) polymerase 1)
- CDKN1A (cyclin dependent kinase inhibitor 1A)
- PIM1 (Pim-1 proto-oncogene, serine/threonine kinase)
- IFNA2 (interferon alpha 2)
- BRAF (B-Raf proto-oncogene, serine/threonine kinase)
- SOX17 (SRY-box transcription factor 17)
- DDIT3 (DNA damage inducible transcript 3)
- COL4A1 (collagen type IV alpha 1 chain)
- IGF1 (insulin like growth factor 1)
- STAT5A (signal transducer and activator of transcription 5A)
- CASP9 (caspase 9)
- FASLG (Fas ligand)
- IFNA8 (interferon alpha 8)
- CASP8 (caspase 8)
- BIRC5 (baculoviral IAP repeat containing 5)
- CASP7 (caspase 7)
- EIF2AK3 (eukaryotic translation initiation factor 2 alpha kinase 3)
- RPS6 (ribosomal protein S6)
- BAD (BCL2 associated agonist of cell death)
- ATG5 (autophagy related 5)
- BCL2L1 (BCL2 like 1)
- CYCS (cytochrome c, somatic)
- RAF1 (Raf-1 proto-oncogene, serine/threonine kinase)
- PMAIP1 (phorbol-12-myristate-13-acetate-induced protein 1)
- VIM (vimentin)
- CCNE1 (cyclin E1)
- EGF (epidermal growth factor)
- AIFM1 (apoptosis inducing factor mitochondria associated 1)
- PDGFRA (platelet derived growth factor receptor alpha)
- ABL1 (ABL proto-oncogene 1, non-receptor tyrosine kinase)
- DIABLO (diablo IAP-binding mitochondrial protein)
- CASP3 (caspase 3)
- CCND2 (cyclin D2)
- XIAP (X-linked inhibitor of apoptosis)
- TJP1 (tight junction protein 1)
- EIF4E (eukaryotic translation initiation factor 4E)
- HSPA5 (heat shock protein family A (Hsp70) member 5)
- BCR (BCR activator of RhoGEF and GTPase)
- SMPD1 (sphingomyelin phosphodiesterase 1)
- FLT3 (fms related receptor tyrosine kinase 3)
- MAP2K2 (mitogen-activated protein kinase kinase 2)
- RB1 (RB transcriptional corepressor 1)
- CDH2 (cadherin 2)
- COL3A1 (collagen type III alpha 1 chain)
- MAPK8 (mitogen-activated protein kinase 8)
- TP53 (tumor protein p53)
- SMAD2 (SMAD family member 2)
